Set: NEK7 IDG kinase ARCHS4 coexpression
Species: Homo sapiens
Database: Enrichr library ARCHS4 IDG Coexp
Set type: genes whose expression correlates most with the named gene across public RNA-seq samples
Resource: http://amp.pharm.mssm.edu/archs4

Genes (298):
CD109, CDC42EP3, SYDE1, HIF1A, TRAK2, SAMD4A, CLMP, NID2, CYBRD1, IL13RA1, PDLIM5, MYO1B, PXDC1, FAM114A1, GPX8, MICAL2, MSRB3, MSN, LRRC15, PRRX1, GREM1, RBMS1, IL6ST, AC013461.1, INSYN2B,
PXDN, DLC1, BTBD1, NOTCH2, CDC50A, LASP1, EVA1A, VAMP3, DKK3, GBE1, CLIC4, PTX3, LAMA4, LGALS1, FKBP9, FBLN2, HSPB7, FSTL3, SASH1, THBS2, TUBB6, CDH11, ITGA11, TAX1BP3, PTPN14,
VCL, ERBIN, MMP2, STC2, NT5E, MRC2, PICALM, MKX, CAST, FNDC3B, KDELR3, PDCD1LG2, ITPRID2, LAMC1, COL1A2, EXT2, TWSG1, GAS6, LAMB2, IKBIP, CHSY3, PLOD2, PSG5, MYOF, SEMA3C,
MTPN, ITGB1, TGFBR2, GPC1, TRIP12, BIVM-ERCC5, SGMS2, UHMK1, ITGA5, CSRP1, ATP13A3, SMURF2, KIRREL1, GASK1B, LMNA, VEGFC, COL6A3, EMILIN1, ELN, GLIPR1, PARVA, WNT5A, CITED2, NBR1, ITGAV,
FLII, RAB23, PCYT1A, DPYD, LIMA1, DCAF6, ABI3BP, FGF2, SERPINE2, TGFBI, RHOQ, AHNAK, ATP11B, CALHM5, RCN3, CREB3L1, ALCAM, FAT1, MYLK, ATP10A, ADAM33, EMP1, CD59, ACTR3, JAK1,
SH3PXD2A, NIBAN2, IGFBP3, EFR3A, KIF1C, DDR2, ADAM9, NTN4, SLIT3, PKD2, SPARC, SOCS5, CALCOCO1, HDLBP, CAPN2, ACAN, CCN1, BDNF, ALDH1L2, ANXA5, PEAR1, PALM2AKAP2, BPNT2, CAV1, AC090094.1,
TLN1, SGCD, COPZ2, TNS1, IGFBP7, LTBP2, FERMT2, TRAM2, ATP2B4, NFE2L1, RRAS, RECK, TRAM1, ADAMTS1, ADAMTSL1, GNG12, DNAJC13, CMPK1, LAMA2, EHD2, SH3D19, CCDC80, SULF1, JCAD, CRIM1,
CCND1, COL12A1, VASN, CCN2, CYTH3, EPG5, FAM180A, CTHRC1, KANK2, LMO7, KIF13A, YAP1, FN1, SERPINH1, EXT1, SLC38A2, LOX, FLNC, SNX18, EVC, USP53, SCARF2, OSMR, COL8A1, ANO6,
ADAMTS6, DOCK5, CRTAP, ANKRD1, IQGAP1, PALLD, TPM2, WDR1, GALNT10, EFEMP2, COL5A2, MYH9, CAV2, ALPK2, COL5A1, C12orf75, FKBP10, OXTR, WNT5B, SEC61A1, CEMIP, AMOTL2, MXRA8, NR1D2, UBE3C,
NR3C1, SSR3, TAGLN, ERGIC1, PCGF5, INHBA, MYO1C, SETD7, MEGF6, NDST1, TNFRSF11B, CD248, GALNT5, LOXL1, LOXL2, ZDHHC7, ADGRA2, ARSJ, NEXN, MYL9, ACTN1, NGF, LTBP1, SH2D4A, CAVIN1,
UAP1, LRP1, LAYN, HEG1, ZFP91, MCFD2, ANKRD13A, RAD23B, AFAP1, IGF2R, SEC23A, COL1A1, TGFB1I1, CD151, FHL2, IGFBP4, ESYT2, DAB2, ATP8B2, TPM4, FBLN5, TIMP2, SH3BP5L, KCTD20, CALU,
ATP8B1, TEAD1, ATL3, FBN1, THBS1, CKAP4, FLNA, TWIST2, COL6A1, BMP1, ITGBL1, ADAMTS2, TIPARP, DKK1, CALD1, FSTL1, MBNL1, COL16A1, MFAP5, COL6A2, PDGFRB, ANXA6, ITGB5
